# RFX8 (regulatory factor X8)

Organism: Homo sapiens
Source: ChEA3 tissue library, liver
Content: genes co-expressed with the factor in samples of this tissue

Co-expressed genes (300):
IL24 PRRX1 APOD OLAH MROH9 GAS1 COL6A2 HAS2 ERMN RP11-540B6.3 CCN4 COL6A3 MMP13 CLMP TIMP1 GALNT15 FBXO32 CER1 ITGA10 DCN POSTN CHI3L2 TGFBI DNAH10 IGFBP5
ITGA5 RPSAP52 P4HA3 SLAMF8 WDR86 GFPT2 MMP3 XYLT1 PPP1R14C NOTCH3 EN1 TNC LEP HILPDA AOC2 HTRA3 NODAL KRTAP21-2 NRXN2 MMP14 PI15 AC073621.2 CFAP96 SH3PXD2B STAC2
VEGFA LEFTY2 MMP19 ZEB1 SPOCD1 FMNL3 ADAM12 SULF1 MMP2 CDH13 DCSTAMP ADPRHL1 PPP1R18 RP11-756P10.7 BCL6 EMP1 KLF7 GGTLC4P COL7A1 TTC4P1 RHOQ GLDN CEMIP ADAMTS2 RHOJ
NAV1 HAS1 GARIN5B RP11-132M7.2 HSPB2 BCL6B PDGFRA COL6A1 SRPX2 CA12 JCAD CPM ANGPTL4 PMS2CL RP11-155G14.5 ELK3 FTLP15 SPRED3 PSMA6P3 STK38L OSBPL5 MYBPH RCN3 POPDC3 SPOCK1
LAMB1 MCHR1 TWIST1 AC090283.3 DLG4 STON1 PHC2 THBS2 DENND3 KDM3A KCNK2 NBL1 LIMS4 SPRY4 SYN2 POPDC1 INHBA TMEM119 SPRY3 AC011225.1 KLF17 TMEM235 DDIT4 RASSF8 SGIP1
FN1 RP11-378I6.2 SPRED1 STC1 RP11-168P6.2 MXRA7 ARHGEF19 PPFIA4 GPR173 WNT5B ISLR TPM4 ADAMTS7 CDH11 DIXDC1 OSMR ENO2 ADGRL4 HSPG2 SLC9A5 CYBRD1 AKT3 RGS8 UCN2 HK2
PTPN12 TBC1D3E FLT1 APOL2 MEDAG NFATC4 NT5E RAB13 PKIG CD93 BGN CRYGN SNAI1 PTPRG CTD-2195M15.1 HTRA1 SMTN ICAM5 AEBP1 CBLB TRAF3IP2 COL5A3 SH3GLB1 MEX3B GPR176
TFPI2 PFKFB4 SNED1 CACNB1 FBXO39 SESTD1 TMEM255B PPFIBP1 ADAMTS14 PDGFRB PECAM1 ACAN VWF MAP4K4 IRX3 SHOX2 TNFAIP6 YEATS2 SUSD6 PANX1 DNAJB5 ZNF532 ANGPTL2 PCOLCE EYA2
AFAP1L1 ADARB1 IRAK3 IL1R1 IER3 ZNF560 RECQL SSH1 MICAL2 PCDHGA12 PTPN1 CSGALNACT2 CSF3 HECA PGM2L1 RNASE9 HRH1 TGFB1I1 POFUT4 NPR3 DDR2 MTCO3P15 FAM219A ARL10 TSHB
PHF21A RHOQP2 RAB23 TIPE3 ADM OR7E101P CCDC177 GJA1 LCN1 PRKY DOCK6 AMPD3 ABLIM2 ADAMTS4 NMNAT1P3 DDX3Y HTR7 RP11-758I14.3 RP1-20N18.10 OR9I2P OACYLP SNX9 DNAAF9 GNRH1 SMIM3
GRAPL POM121L9P WSCD1 SYDE1 TANC2 STEAP2 RLF KCTD10 ANKRD60 MRC2 YBX3 COL10A1 EFL1 NLGN4Y TMEM165 LTBP1 NBPF10 STC2 NOX4 STK39 RGS3 TNS1 PCDH12 IL1A ARAP3
TIMP4 TMEM87A PDLIM4 NDP WDR41 CHRNA9 SAMD8 RP11-314N13.10 CSNK1E RALA CUL4B CTSB PLPP7 FMN2 HIP1 RASA3 DHX40 NBPF14 HSPB2-C11orf52 PDGFB CLEC11A ALOX15B RAI14 ESYT2 PLXND1
